# ZNF860 (zinc finger protein 860)

Organism: Homo sapiens
Source: ChEA3 tissue library, fibroblast
Content: genes co-expressed with the factor in samples of this tissue

Co-expressed genes (300):
RP11-12A20.10 PRELID3BP7 ESAM XXBAC-BPG32J3.22 ZNF883 ROPN1 IRAG2 RP11-680L20.1 GAPDHP15 WFDC13 RBMX2P5 RP11-178C3.1 VIL1 FAM27E3 AL138479.3 GAPDHP39 ZNF852 GULP1 ADTRP RP11-732A19.1 RP11-50E11.2 RORC ZNF43 ARHGAP8 HELLS
MYO5C PCDH11X FAM169A PCDHA3 L1TD1 PKIB GRTP1 GLS2 ATCAY P2RX6P USP54 MAGEB10 NANOG SET SACK1F THYN1 VASH2 XXBAC-B562F10.11 MYZAP WNK3 N4BP3 AASS RMI2 LDHB GVQW1
ADGRV1 GCNT2 ZNF195 ZNF695 GNG4 USP44 HRH4 FAM181B ANKRD18CP SCNN1G ZNF525 FHDC1 CRMP1 ESRP1 CCDC150 CFAP52 ADAT2 CALN1 PBOV1 MADCAM1 TRIM71 TERF1 TET1 DCP2 CCDC138
CCDC141 LCK PIM2 ACP6 PLA2G4F PLS1 LIN28A LIN28B CRIPTO AC006987.4 SINHCAF CHD7 ZNF141 PDE3B CECR2 RP11-447L10.1 CXADR C16orf95 PGBD5 FUT6 RBP7 ZFP42 GABRB3 IGF2BP1 FGFR2
LRRC55 DPPA2 POLR3G ZNF93 CFP PREX2 PPAT RBM47 AC090958.5 RAB11FIP4 HSP90AB1 PAICS JMJD1C CD24 DGKK AC012512.1 HMGCS1 ZNF680 RP11-255H23.2 SCG3 ZNF876P RP11-391J13.1 ZNF681 JARID2 RP11-313J2.1
BEND4 ZNF134 TTC9 SYNE4 ZMYND10 STRBP MT1JP P2RY1 ZNF121 GPR63 ZNF813 PIF1 VWDE SALL4 GRID2 UBN2 LILRB1 NPM1 CRIP3 NR6A1 IGHVII-30-43 TRIM24 RP11-506B6.7 ELAVL2 PTPN7
CSNK2A2 ACVR2B SLC39A10 PLEKHH1 KIF21B HMGCR CTB-134H23.3 FHIP1A ZNF826P ZNF732 ALOX12P2 NASP MDS2 POU2F1 AKR7A3 CORO2A SEPHS1 ZSCAN2 KLKB1 THRAP3 PTCD3 FZD3 NXPE2 SEC14L4 ALDH7A1
TUNAR PHIP PRKCQ CCDC88C HSPD1 ITPR2 RERG ZBTB44 TESMIN TADA2A TOX IL17RD F11R CEACAM22P MLLT10 MAL2 MYCN TAFA4 CTD-2554C21.2 DPP10 SYT2 CKMT2 ZNF107 AIF1L FDFT1
MDH1B RP11-163O19.8 NFXL1 OCLN PAK1 TC2N LTV1 SOX13 ZNF529 FGF19 RBM26 JPH1 B3GAT1 HAUS1 PLA2G3 NLRP12 RAB39A RYR2 MIS12 RP11-539G18.1 GMFG ANKLE1 IQGAP2 ADA2 PROKR1
DNMT3B TCERG1 ZNF761 PASK SNRPN ACAP1 TMEM170A RABGAP1L MDN1 BNIP3P17 LTC4S A2ML1 ADCY2 SLC25A13 ZNF850 PIGF AL365202.1 ZFP1 SEMA6A CYP46A1 CICP12 RNF125 RALGPS1 IFT88 CSTF3
NLN SALL2 PHC1 UBE2Q2P2 HYAL4 AKR1B15 SNX18P3 YTHDF2 G3BP1 MYB HLA-DOA STK26 TDRP KLHDC7A BCRP3 RP11-536C10.3 TEX15 ADGRG2 XRCC5 ARFGEF3 PRKX PROM1 CNTNAP3 NLRP11 NSUN7
RASGRP4 SRSF7 COBL RP11-520B13.8 RP11-583F2.1 SORL1 ANXA13 JADE1 ZNF721 DIRAS2 RAB3C RENBP NKAIN1 ADD2 ARG1 MT-CO3 RPE ARID3B ATAD5 CHEK2 ZNF204P CAMKV TRIM58 MTCO1P25 UNC13A
